Set: Sin3 complex
Species: Homo sapiens
Database: Enrichr library Jensen COMPARTMENTS
Set type: proteins located in a subcellular compartment
Resource: http://compartments.jensenlab.org/

Genes (10):
SIN3A, SINHCAF, CSNK2A1, PHF12, MORF4L1, HDAC2, SUDS3, ING2, SIN3B, RBBP4
